# absent uterine horn

Organism: Mus musculus
Source: Mouse Genome Informatics, Mammalian Phenotype annotations of single-gene genotypes

absence of either one of the pair of tubular extensions from the uterine body where the uterus and the uterine tubes meet

Genes whose perturbation gives this phenotype (2):
- Pax2 (paired box 2): Pax2<tm1Pgr>/Pax2<tm1Pgr> PMID:8575306
- Pax8 (paired box 8): Pax8<tm1Pgr>/Pax8<tm1Pgr> PMID:17082261

Identifier: MP:0009215
Synonyms: absent cornu uteri; absent metral horn; missing uterine horn
Parent terms: is a abnormal uterine horn morphology
